Organism: Homo sapiens
Source: Enrichr library PFOCR Pathways 2023
Set type: genes read from a pathway figure of a published paper
Resource: https://pfocr.wikipathways.org/

Genes (12):
ALKBH5 ASB2 EGFR ELF3 FOXM1 FTO GSC METTL14 METTL3 NANOG RARA TAFAZZIN

Set: PMC5487527 F2
Study: PMC5487527
